Organism: Pseudomonas aeruginosa PAO1
Source: Gene Ontology annotations
Aspect: biological process
Evidence codes: IBA biological aspect of ancestor

Genes annotated directly (2):
- PA0144 (hypothetical protein): involved in, IBA
- PA0145 (hypothetical protein): involved in, IBA

GO term: deoxyribonucleoside monophosphate catabolic process
The chemical reactions and pathways resulting in the breakdown of a deoxyribonucleoside monophosphate, a compound consisting of a nucleobase linked to a deoxyribose sugar esterified with phosphate on the sugar.
Identifier: GO:0009159
Synonyms: deoxyribonucleoside monophosphate breakdown; deoxyribonucleoside monophosphate catabolism; deoxyribonucleoside monophosphate degradation
Parent terms: is a nucleoside monophosphate catabolic process
